Gene set: heat
Species: Homo sapiens
Database: Harmonizome dataset Phosphosite Textmining Biological Term Annotations
Set type: biological term
Association: protein-biological term associations by occurrence of biological term in abstracts of publications describing phosphosite on protein
Measurement: association by text-mining

Genes (148):
ACACA, AIP, AKT1, AKT2, ALOX5, AQP2, AR, ATF2, ATG13, ATM, ATR, BAD, BCL2, BCR, BRAF, CASP2, CAV1, CBL, CDC37, CDKN1A, CFL1, CHEK1, CHEK2, CHUK, CRYAB,
DAPK1, EEF2, EIF2S1, EIF4E, EIF4EBP1, EIF4G1, ELAVL1, ERBB2, ERN1, ESR1, FER, FHIT, FKBP4, FOXO1, G3BP1, GRIA1, GSK3A, GSK3B, GTF2I, H2AX, H3C1, HDAC5, HSF1, HSF4, HSP90AA1,
HSP90AB1, HSPA1A, HSPA5, HSPB1, HSPB6, HSPB8, IKBKB, IRS1, JUN, KCNK2, KIF13B, KRT18, KRT8, LCK, LIMK1, LSP1, MAP3K5, MAPK1, MAPK14, MAPK3, MAPK8, MAPKAPK2, MAPKAPK3, MAPKAPK5, MAPT,
MDC1, MDM2, MTOR, MYL12B, MYL9, NDRG1, NFAT5, NFKBIA, NOS3, NR1H4, NR1I2, NR3C1, NTRK1, NUCLEOLIN, ODF1, ODF2, OPRD1, OPRK1, P2RX7, PAH, PAK1, PAK2, PDIA3, PDPK1, PGAM1,
PHF8, PIN1, PITPNB, PNCK, PPARG, PPARGC1A, PPP1CA, PRKAA1, PRKAA2, PRKACA, PRKCD, PRKCI, PRKD1, PTGES3, PTK2, PTK2B, PTPN6, PXN, RACK1, RAD17, RB1, RIN1, RPS6, RPS6KB1, SGK1,
SMAD3, SMC1A, SOD2, SP1, SQSTM1, SRC, SRF, STAT1, STAT3, STIP1, STMN1, SUGT1, TELO2, THEM4, TP53, TRPV1, TRPV4, TSC2, ULK1, VIM, WWOX, YWHAZ, ZFP36
